Organism: Xenopus laevis
Source: Alliance of Genome Resources disease annotations
Evidence codes: IEA electronic annotation

Associated genes (2):
- atxn2.L (ataxin 2 L homeolog): implicated via orthology, IEA based on ATXN2 (Hsa)
- atxn2.S (ataxin 2 S homeolog): implicated via orthology, IEA based on ATXN2 (Hsa)

Disease: spinocerebellar ataxia 2
An autosomal dominant cerebellar ataxia that is characterized by ataxia, bulbar palsy, peripheral neuropathy chorea and muscle atrophy, has material basis in mutation in the ATXN2 gene.
Identifier: DOID:0050955
Synonyms: olivopontocerebellar atrophy 2; olivopontocerebellar atrophy, Holguin type; olivopontocerebellar atrophy II; OPCA2; SCA2; spinocerebellar ataxia, Cuban type
Parent terms: is a autosomal dominant cerebellar ataxia; is a olivopontocerebellar atrophy
